PLK5 (polo like kinase 5 (inactive))
Homo sapiens, KEA3, STRING.bind library

Content: physical partners from STRING

Interacting proteins (87):
CETN2 SMC1B MAD2L1 KIF24 PDS5B CDC27 RAD21L1 TONSL PPP2CB ANAPC1 KIF22 NDC80 CDC20B KIF2B GORASP1 CEP135 SMC2 HSP90AB1 PPP1CA HSP90B1 FZR1 PPP1CC SUMO1 CEP152 CKAP5
BUB3 PPP1CB BUB1B SMC3 STAG3 CDC23 CLIP4 TRAP1 AARS1 PDS5A CETN1 TUBG1 KIF19 NCOA5 TTK GORASP2 A1BG-AS1 NUP98 AURKA ZWILCH BUB1 GTSE1 CENPE AURKC STAG1
KSR2 RPS27A KIF18A CLASP1 WDR38 KIF6 TUBGCP6 NCAPG2 INCENP CETN3 CDK5RAP2 CLASP2 SMC1A PPP2CA ANAPC4 KSR1 STAG2 AURKB AARS2 RAD21 SMC4 SFI1 NCAPD3 TUBG2 TUBGCP2
HSP90AA1 REC8 KIF18B KIF2A TUBGCP3 CDC16 NCAPH2 CDC20 KIF2C UBE2I TUBD1 CPAP
